abnormal actin cytoskeleton morphology
Mus musculus, Mouse Genome Informatics, Mammalian Phenotype annotations of single-gene genotypes

any anomaly in the structure of the part of the cytoskeleton (the internal framework of a cell) composed of actin and associated proteins

Identifier: MP:0020849
Parent terms: is a abnormal cell cytoskeleton morphology

Genes whose perturbation gives this phenotype (22):
- Elmod3 (ELMO/CED-12 domain containing 3): Elmod3<em1Jili>/Elmod3<em1Jili> PMID:31628468
- Golga2 (golgin A2): Golga2<tm1.2Baos>/Golga2<tm1.2Baos> PMID:28055014
- Vps13b (vacuolar protein sorting 13B): Vps13b<tm1.2Ics>/Vps13b<tm1.2Ics> PMID:31218450
- Cdc42 (cell division cycle 42): Cdc42<tm1Fwa>/Cdc42<tm1Fwa> PMID:10898977
- Actmap (actin maturation protease): Actmap<em1Nki>/Actmap<em1Nki> PMID:36173861
- Cav1 (caveolin 1, caveolae protein): Cav1<tm1Mls>/Cav1<tm1Mls> PMID:17517963
- Coro7 (coronin 7): Coro7<tm1a(EUCOMM)Hmgu>/Coro7<tm1a(EUCOMM)Hmgu> PMID:27143109
- Col12a1 (collagen, type XII, alpha 1): Col12a1<tm1Debi>/Col12a1<tm1Debi> PMID:21670218
- Myh9 (myosin, heavy polypeptide 9, non-muscle): Myh9<tm2(GFP/MYH10)Rsad>/Myh9<tm2(GFP/MYH10)Rsad> PMID:20679233; Myh9<tm3(GFP/MYH9/MYH10)Rsad>/Myh9<tm3(GFP/MYH9/MYH10)Rsad> PMID:20679233; Myh9<tm4(GFP/MYH10/MYH9)Rsad>/Myh9<tm4(GFP/MYH10/MYH9)Rsad> PMID:20679233
- Nckipsd (NCK interacting protein with SH3 domain): Nckipsd<tm1Wkso>/Nckipsd<tm1Wkso> PMID:19302483
- Arhgap18 (Rho GTPase activating protein 18): Arhgap18<tm1a(KOMP)Wtsi>/Arhgap18<tm1a(KOMP)Wtsi> PMID:28701309
- Limk1 (LIM domain kinase 1): Limk1<tm1Zpj>/Limk1<tm1Zpj> PMID:12123613
- Csrp3 (cysteine and glycine-rich protein 3): Csrp3<tm1Crni>/Csrp3<tm1Crni> PMID:9039266
- Pak2 (p21 (RAC1) activated kinase 2): Pak2<Gt(OST104058)Lex>/Pak2<+> PMID:30134165
- Pou1f1 (POU domain, class 1, transcription factor 1): Pou1f1<dw>/Pou1f1<dw> PMID:19176829
- Rock2 (Rho-associated coiled-coil containing protein kinase 2): Rock2<tm1Zpj>/Rock2<tm1Zpj> PMID:18718479
- Ripk4 (receptor-interacting serine-threonine kinase 4): Ripk4<tm1Pmh>/Ripk4<tm1Pmh> PMID:25430793
- Whamm (WAS protein homolog associated with actin, golgi membranes and microtubules): Whamm<tm1b(KOMP)Wtsi>/Whamm<tm1b(KOMP)Wtsi> PMID:38598293
- Ctnnal1 (catenin alpha like 1): Ctnnal1<Gt(RRJ603)Byg>/Ctnnal1<Gt(RRJ603)Byg> PMID:32258033
- Brk1 (BRICK1, SCAR/WAVE actin-nucleating complex subunit): Brk1<Gt(DC0002)Wtsi>/Brk1<Gt(DC0002)Wtsi> PMID:20861187
- Cul3 (cullin 3): Cul3<em1Limi>/Cul3<+> PMID:33727673
- Shc1 (src homology 2 domain-containing transforming protein C1): Shc1<tm1Paw>/Shc1<tm1Paw> PMID:10809671
